Organism: Mus musculus (genes given as human orthologs)
Source: Harmonizome dataset MPO Gene-Phenotype Associations
Set type: phenotype
Association: gene-phenotype associations from phenotyping studies of knockout mice
Measurement: association by various assays depending on phenotype

Genes (13):
- CD40LG (CD40 ligand)
- FAS (Fas cell surface death receptor)
- FYN (FYN proto-oncogene, Src family tyrosine kinase)
- IL2RB (interleukin 2 receptor subunit beta)
- IL6ST (interleukin 6 cytokine family signal transducer)
- LCP2 (lymphocyte cytosolic protein 2)
- PTPN2 (protein tyrosine phosphatase non-receptor type 2)
- THEMIS (thymocyte selection associated)
- TNFRSF11A (TNF receptor superfamily member 11a)
- TNFRSF25 (TNF receptor superfamily member 25)
- TNFSF10 (TNF superfamily member 10)
- VAV1 (vav guanine nucleotide exchange factor 1)
- ZAP70 (zeta chain of T cell receptor associated protein kinase 70)

Gene set: abnormal negative t cell selection
any anomaly in the process of elimination of immature T cells which react strongly with self-antigens (Mammalian Phenotype Ontology, MP_0004918)
Link: http://www.informatics.jax.org/searches/Phat.cgi?id=MP:0004918
